Organism: Danio rerio
Source: ZFIN single-gene phenotypes, by affected structure or process
Aspect: biological process

Genes whose perturbation gives this phenotype (1):
- atp6v0a1a (ATPase H+ transporting V0 subunit a1a): (arrested) zf147Tg + MO1-atp6v0a1a ZDB-PUB-080602-17; (arrested) zf147Tg; zf148Tg + MO2-atp6v0a1a ZDB-PUB-080602-17; (arrested) zf147Tg; zf148Tg + MO1-atp6v0a1a ZDB-PUB-080602-17

Phenotype: autophagosome maturation
Removal of PI3P and Atg8/LC3 after the closure of the phagophore and before the fusion with the endosome/lysosome (e.g. mammals and insects) or vacuole (yeast), and that very likely destabilizes other Atg proteins and thus enables their efficient dissociation and recycling.
Identifier: GO:0097352
Synonyms: autophagic vacuole fusion; autophagic vacuole maturation
Parent terms: is a protein-containing complex disassembly; part of macroautophagy
